Organism: Drosophila melanogaster
Source: Gene Ontology annotations
Aspect: biological process
Evidence codes: IBA biological aspect of ancestor; IMP mutant phenotype; IPI physical interaction

Genes annotated directly (3):
- bsf (bicoid stability factor): involved in, IMP PMID:28814717; IBA
- Lrpprc2 (Leucine-rich pentatricopeptide repeat containing 2): involved in, IMP PMID:25428350; IBA
- SLIRP2 (SRA stem-loop interacting RNA binding protein 2): involved in, IPI with Lrpprc2 PMID:25428350

Further genes annotated to more specific terms (5):
CG31244, CG13458, CG4957, CG7849, CG11679

GO term: regulation of mitochondrial translation
Any process that modulates the frequency, rate or extent of the chemical reactions and pathways resulting in the formation of proteins by the translation of mRNA in a mitochondrion.
Identifier: GO:0070129
Synonyms: regulation of mitochondrial protein anabolism; regulation of mitochondrial protein biosynthesis; regulation of mitochondrial protein formation; regulation of mitochondrial protein synthesis
Parent terms: is a regulation of translation; is a regulation of mitochondrial gene expression
Regulates: regulates mitochondrial translation
Child terms with annotated genes: positive regulation of mitochondrial translation (5)
